# Apo A-I deficiency

Organism: Homo sapiens
Source: Enrichr library Rare Diseases GeneRIF Gene Lists
Set type: genes associated with a disease
Resource: https://www.ncbi.nlm.nih.gov/gene/about-generif

Genes (49):
- LEP (leptin)
- LIPG (lipase G, endothelial type)
- AOC3 (amine oxidase copper containing 3)
- APOA2 (apolipoprotein A2)
- VEGFA (vascular endothelial growth factor A)
- MIR19B2 (microRNA 19b-2)
- PIM1 (Pim-1 proto-oncogene, serine/threonine kinase)
- SOAT2 (sterol O-acyltransferase 2)
- LDLR (low density lipoprotein receptor)
- SAA1 (serum amyloid A1)
- MSR1 (macrophage scavenger receptor 1)
- CPT1A (carnitine palmitoyltransferase 1A)
- LIPA (lipase A, lysosomal acid type)
- HNF4A (hepatocyte nuclear factor 4 alpha)
- PLTP (phospholipid transfer protein)
- NAXE (NAD(P)HX epimerase)
- ANGPTL3 (angiopoietin like 3)
- APOC3 (apolipoprotein C3)
- APOA1 (apolipoprotein A1)
- MTHFR (methylenetetrahydrofolate reductase)
- NRG1 (neuregulin 1)
- LIPC (lipase C, hepatic type)
- CTSD (cathepsin D)
- ANGPTL4 (angiopoietin like 4)
- ABCA8 (ATP binding cassette subfamily A member 8)
- KLF14 (KLF transcription factor 14)
- CUBN (cubilin)
- APOE (apolipoprotein E)
- ADIPOQ (adiponectin, C1Q and collagen domain containing)
- CETP (cholesteryl ester transfer protein)
- EEPD1 (endonuclease/exonuclease/phosphatase family domain containing 1)
- MMP8 (matrix metallopeptidase 8)
- MIR19B1 (microRNA 19b-1)
- LCAT (lecithin-cholesterol acyltransferase)
- SCARB1 (scavenger receptor class B member 1)
- ABCG1 (ATP binding cassette subfamily G member 1)
- ABCA7 (ATP binding cassette subfamily A member 7)
- PON1 (paraoxonase 1)
- PAH (phenylalanine hydroxylase)
- SREBF2 (sterol regulatory element binding transcription factor 2)
- ABCA1 (ATP binding cassette subfamily A member 1)
- APP (amyloid beta precursor protein)
- LPL (lipoprotein lipase)
- APOM (apolipoprotein M)
- WWOX (WW domain containing oxidoreductase)
- RAB8A (RAB8A, member RAS oncogene family)
- NPC1 (NPC intracellular cholesterol transporter 1)
- SAR1B (secretion associated Ras related GTPase 1B)
- ABCA4 (ATP binding cassette subfamily A member 4)
